Organism: Homo sapiens
Source: SMPDB, Enrichment Map gene sets

Genes (3):
- GLO1 (glyoxalase I)
- LDHD (lactate dehydrogenase D)
- HAGH (hydroxyacylglutathione hydrolase)

Pathway: Pyruvaldehyde Degradation
Identifier: SMP0000459
